Organism: Homo sapiens
Source: Probes & Drugs

Targets (5):
- NPC1 (NPC intracellular cholesterol transporter 1): biochemical pActivity 5.6
- DYRK1A (dual specificity tyrosine phosphorylation regulated kinase 1A): biochemical pActivity 6.4
- SMN1 (survival of motor neuron 1, telomeric): biochemical pActivity 4.75
- RAB9A (RAB9A, member RAS oncogene family): biochemical pActivity 5.45
- AMPC: biochemical pActivity 5.45

Compound: PMID28766366-Compound-Scheme15-1
